Intellectual disability (part 1 of 6)
Homo sapiens, Human Phenotype Ontology gene annotations

The term intellectual disability or intellectual developmental disorder is used to describe significantly sub-average intellectual and adaptive functioning based on clinical assessment and as measured by individually administered, appropriately normed, standardized and validated tests of intellectual functioning and adaptive behavior, with onset during the developmental period from infancy through adolescence.

Identifier: HP:0001249
Synonyms: Mental deficiency; Mental retardation; Mental retardation, nonspecific; Mental-retardation; Nonprogressive intellectual disability; Nonprogressive mental retardation
Parent terms: is a Abnormality of mental function; is a Neurodevelopmental abnormality
Child terms with annotated genes: Mild intellectual disability (409); Profound intellectual disability (117); Moderate intellectual disability (213); Borderline intellectual disability (31); Severe intellectual disability (414)
Further genes annotated only to more specific terms: 374

Genes with this phenotype in their diseases (1649):
- ATRX: X-linked alpha-thalassemia-intellectual disability syndrome (ORPHA:847, very frequent); intellectual disability-hypotonic facies syndrome, X-linked, 1 (OMIM:309580); alpha-thalassemia/impaired intellectual development syndrome, X-linked (OMIM:301040, 1/1)
- TACO1: mitochondrial complex IV deficiency, nuclear type 8 (OMIM:619052, 5/5); mitochondrial complex IV deficiency, nuclear type 1 (OMIM:220110)
- NUP37: microcephaly 24, primary, autosomal recessive (OMIM:618179, 3/3)
- ARHGDIA: nephrotic syndrome, type 8 (OMIM:615244)
- RASA2: Noonan syndrome (ORPHA:648, occasional)
- WDR26: Intellectual disability-seizures-abnormal gait-facial dysmorphism syndrome (ORPHA:513456, very frequent); Skraban-Deardorff syndrome (OMIM:617616, 15/15)
- GRIA2: neurodevelopmental disorder with language impairment and behavioral abnormalities (OMIM:618917, 28/28)
- ADAMTS3: Hennekam syndrome (ORPHA:2136, very frequent)
- CHRNA7: 15q13.3 microdeletion syndrome (ORPHA:199318, frequent)
- ANKRD11: KBG syndrome (OMIM:148050, 7/7)
- FANCI: Fanconi anemia (ORPHA:84, frequent)
- TBL1XR1: Pierpont syndrome (OMIM:602342, 6/6); intellectual developmental disorder, autosomal dominant 41 (OMIM:616944, 1/1); Pierpont syndrome (ORPHA:487825, very frequent)
- COX6B1: mitochondrial complex IV deficiency, nuclear type 1 (OMIM:220110)
- NFIA: brain malformations with or without urinary tract defects (OMIM:613735); 1p31p32 microdeletion syndrome (ORPHA:401986, frequent)
- THOC2 (THO complex subunit 2): intellectual developmental disorder, X-linked, syndromic, Kumar type (OMIM:300957, 37/38)
- COL13A1: Synaptic congenital myasthenic syndrome (ORPHA:98915, occasional)
- TMEM67: Bardet-Biedl syndrome 14 (OMIM:615991, 1/1); Joubert syndrome 6 (OMIM:610688, 2/2); Isolated Joubert syndrome (ORPHA:475, very frequent)
- TBX1: 22q11.2 deletion syndrome (ORPHA:567, occasional); 22q11.2 duplication syndrome (ORPHA:1727, frequent); velocardiofacial syndrome (OMIM:192430, 31/38); 1 more
- MVK: Mevalonic aciduria (ORPHA:29, very frequent)
- PPM1D: intellectual developmental disorder with gastrointestinal difficulties and high pain threshold (OMIM:617450, 13/14)
- ZMYM2: neurodevelopmental-craniofacial syndrome with variable renal and cardiac abnormalities (OMIM:619522, 2/19)
- STT3A: STT3A-congenital disorder of glycosylation (OMIM:615596, 2/2); congenital disorder of glycosylation, type Iw, autosomal dominant (OMIM:619714, 9/15); STT3A-CDG (ORPHA:370921, obligate)
- PGK1: Glycogen storage disease due to phosphoglycerate kinase 1 deficiency (ORPHA:713, frequent); glycogen storage disease due to phosphoglycerate kinase 1 deficiency (OMIM:300653, 1/2)
- NDUFB11: Microphthalmia with linear skin defects syndrome (ORPHA:2556, occasional); linear skin defects with multiple congenital anomalies 1 (OMIM:309801, 2/9)
- MTO1: Mitochondrial hypertrophic cardiomyopathy with lactic acidosis due to MTO1 deficiency (ORPHA:314637, frequent)
- PGM2L1: neurodevelopmental disorder with hypotonia, dysmorphic facies, and skin abnormalities (OMIM:620191, 3/3)
- RAPGEF2: Familial adult myoclonic epilepsy (ORPHA:86814, occasional)
- AP1B1: MEDNIK syndrome (ORPHA:171851, very frequent); ichthyosiform erythroderma, corneal involvement, and hearing loss (OMIM:242150, 2/2)
- STX1A: Williams syndrome (ORPHA:904, very frequent)
- NFIB: macrocephaly, acquired, with impaired intellectual development (OMIM:618286, 18/18)
- MRAP (melanocortin 2 receptor accessory protein): Familial glucocorticoid deficiency (ORPHA:361, very rare)
- CTSD (cathepsin D): neuronal ceroid lipofuscinosis 10 (OMIM:610127)
- SAR1B: chylomicron retention disease (OMIM:246700)
- SMARCA4: intellectual disability, autosomal dominant 16 (OMIM:614609, 11/11)
- PIGT: multiple congenital anomalies-hypotonia-seizures syndrome 3 (OMIM:615398, 4/4)
- TLR3 (toll like receptor 3): immunodeficiency 83, susceptibility to viral infections (OMIM:613002, very rare)
- ERCC4: Fanconi anemia (ORPHA:84, frequent); Cockayne syndrome type 1 (ORPHA:90321, very frequent); Xeroderma pigmentosum-Cockayne syndrome complex (ORPHA:220295, very frequent); 2 more
- AFG2B: neurodevelopmental disorder with hearing loss and spasticity (OMIM:619616)
- TMLHE: epsilon-trimethyllysine hydroxylase deficiency (OMIM:300872, 2/2)
- TSPAN7: intellectual developmental disorder, X-linked 58 (OMIM:300210, 6/6)
- TMEM240 (transmembrane protein 240): Spinocerebellar ataxia type 21 (ORPHA:98773, frequent); spinocerebellar ataxia type 21 (OMIM:607454, 2/5)
- GCH1: GTP cyclohydrolase I deficiency with hyperphenylalaninemia (OMIM:233910); Autosomal dominant dopa-responsive dystonia (ORPHA:98808)
- LZTR1: Noonan syndrome (ORPHA:648, occasional); Noonan syndrome 2 (OMIM:605275, 4/6)
- MED12: Lujan-Fryns syndrome (ORPHA:776, very frequent); intellectual developmental disorder, X-linked, syndromic, Lujan-Fryns type (OMIM:309520, 3/4); blepharophimosis - intellectual disability syndrome, MKB type (OMIM:300895, 5/5); 2 more
- FUCA1: fucosidosis (OMIM:230000, 1/1)
- RFWD3: Fanconi anemia (ORPHA:84, frequent)
- PGAP1: intellectual disability, autosomal recessive 42 (OMIM:615802, 1/2)
- GNB1 (G protein subunit beta 1): intellectual developmental disorder, autosomal dominant 42 (OMIM:616973, 4/4); Global developmental delay-neuro-ophthalmological abnormalities-seizures-intellectual disability syndrome (ORPHA:488613, frequent)
- CLPB: 3-methylglutaconic aciduria-neonatal cataract-neurologic involvement-congenital neutropenia syndrome (ORPHA:445038, frequent); 3-methylglutaconic aciduria, type VIIB (OMIM:616271)
- FBN1: Shprintzen-Goldberg syndrome (ORPHA:2462, very frequent)
- GPR161: Pituitary stalk interruption syndrome (ORPHA:95496, occasional)
- SDCCAG8: Bardet-Biedl syndrome 16 (OMIM:615993, 2/2); Bardet-Biedl syndrome (ORPHA:110, occasional)
- PAK3: intellectual developmental disorder, X-linked 30 (OMIM:300558, 34/34)
- TCN2: transcobalamin II deficiency (OMIM:275350)
- MMADHC: methylmalonic aciduria and homocystinuria type cblD (OMIM:277410); Methylmalonic acidemia with homocystinuria, type cblD (ORPHA:79283, very frequent)
- CRKL: Distal 22q11.2 microdeletion syndrome (ORPHA:261330, very frequent)
- TRAPPC14: primary autosomal recessive microcephaly 25 (OMIM:618351, 3/3)
- GRIA3: syndromic X-linked intellectual disability 94 (OMIM:300699, 8/8)
- SPR: Dopa-responsive dystonia due to sepiapterin reductase deficiency (ORPHA:70594, frequent); dopa-responsive dystonia due to sepiapterin reductase deficiency (OMIM:612716)
- ASS1: citrullinemia type I (OMIM:215700)
- SOX5: Lamb-Shaffer syndrome (OMIM:616803); Developmental and speech delay due to SOX5 deficiency (ORPHA:313892, obligate)
- RNU12: Craniosynostosis-anal anomalies-porokeratosis syndrome (ORPHA:85199, frequent)
- CLCNKB: Bartter disease type 4B (OMIM:613090)
- ATXN7L3: Harel-Tora neurodevelopmental syndrome (OMIM:621377, 1/2)
- NIN (ninein): Seckel syndrome (ORPHA:808, very frequent)
- USP7: Hao-Fountain syndrome due to USP7 mutation (OMIM:616863, 7/7); Hao-Fountain syndrome due to 16p13.2 microdeletion (ORPHA:500055, frequent)
- EDEM3: congenital disorder of glycosylation, type 2v (OMIM:619493)
- MAP2K2: cardiofaciocutaneous syndrome 1 (OMIM:115150, 17/18); Cardiofaciocutaneous syndrome (ORPHA:1340, very frequent)
- TRA2B: Ramond-Elliott neurodevelopmental syndrome (OMIM:621421, 9/9)
- FASTKD2: mitochondrial complex IV deficiency, nuclear type 1 (OMIM:220110)
- HCN1: Non-specific early-onset epileptic encephalopathy (ORPHA:442835, frequent); developmental and epileptic encephalopathy, 24 (OMIM:615871, 6/6); generalized epilepsy with febrile seizures plus, type 10 (OMIM:618482, 13/19)
- CISD2: Wolfram syndrome (ORPHA:3463, occasional)
- DPAGT1: DPAGT1-congenital disorder of glycosylation (OMIM:608093)
- GORAB: geroderma osteodysplasticum (OMIM:231070, 7/8)
- KIF7 (kinesin family member 7): Multiple epiphyseal dysplasia-macrocephaly-facial dysmorphism syndrome (ORPHA:166024, very frequent); Orofaciodigital syndrome type 6 (ORPHA:2754, frequent); acrocallosal syndrome (OMIM:200990, 23/25)
- NOTCH1: Adams-Oliver syndrome (ORPHA:974, occasional)
- KAT6B: Genitopatellar syndrome (ORPHA:85201, very frequent); genitopatellar syndrome (OMIM:606170); Blepharophimosis-intellectual disability syndrome, SBBYS type (ORPHA:3047, very frequent)
- WBP4: NEURODEVELOPMENTAL DISORDER WITH HYPOTONIA, FEEDING DIFFICULTIES, FACIAL DYSMORPHISM, AND BRAIN ABNORMALITIES (OMIM:620852, 1/1)
- UBE3B: Oculocerebrofacial syndrome, Kaufman type (ORPHA:2707, very frequent)
- KCNJ10: EAST syndrome (ORPHA:199343, very frequent); Pendred syndrome (OMIM:274600); Pendred syndrome (ORPHA:705, occasional); 1 more
- SIN3A: chromosome 15q24 deletion syndrome (OMIM:613406, 17/29); 15q24 microdeletion syndrome (ORPHA:94065, frequent)
- DDX59: Orofaciodigital syndrome type 5 (ORPHA:2919, frequent); orofaciodigital syndrome V (OMIM:174300, 8/8)
- PIK3CA: Capillary-lymphatic-venous malformation with segmental distribution (ORPHA:90308, occasional); CLAPO syndrome (ORPHA:168984); CLOVES syndrome (ORPHA:140944, occasional); 3 more
- NPC1: Niemann-Pick disease, type C1 (OMIM:257220, 4/4)
- SCO2: mitochondrial complex IV deficiency, nuclear type 1 (OMIM:220110)
- CACNA1E: Early infantile developmental and epileptic encephalopathy (ORPHA:1934, very frequent)
- COL18A1 (collagen type XVIII alpha 1 chain): Knobloch syndrome 1 (OMIM:267750, 1/1)
- DYM: Dyggve-Melchior-Clausen disease (ORPHA:239, very frequent); Dyggve-Melchior-Clausen disease (OMIM:223800, 2/2)
- RFC2: Williams syndrome (ORPHA:904, very frequent)
- ABHD16A: spastic paraplegia 86, autosomal recessive (OMIM:619735, 4/4)
- ACAT1: beta-ketothiolase deficiency (OMIM:203750)
- SLC12A1: Bartter disease type 1 (OMIM:601678)
- EED: Cohen-Gibson syndrome (OMIM:617561, 1/1)
- PGAP2: Hyperphosphatasia-intellectual disability syndrome (ORPHA:247262, frequent)
- CCDC22: Ritscher-Schinzel syndrome 2 (OMIM:300963, 5/7); 3C syndrome (ORPHA:7, very frequent)
- IGF1R: Growth delay due to insulin-like growth factor I resistance (ORPHA:73273, frequent); growth delay due to insulin-like growth factor I resistance (OMIM:270450)
- SACS: Charlevoix-Saguenay spastic ataxia (OMIM:270550)
- SATB2: SATB2-associated syndrome due to a pathogenic variant (ORPHA:576283, very frequent); chromosome 2q32-q33 deletion syndrome (OMIM:612313)
- TMCO1: craniofacial dysmorphism, skeletal anomalies, and impaired intellectual development 1 (OMIM:213980); Cerebrofaciothoracic dysplasia (ORPHA:1394, very frequent)
- NEDD4L: periventricular nodular heterotopia 7 (OMIM:617201)
- FRMPD4: intellectual developmental disorder, X-linked 104 (OMIM:300983, 10/10)
- HBA1: Alpha-thalassemia-intellectual disability syndrome linked to chromosome 16 (ORPHA:98791, very frequent)
- COG3: congenital disorder of glycosylation, type IIbb (OMIM:620546, 3/3)
- PDCD6IP: microcephaly 29, primary, autosomal recessive (OMIM:620047, 2/2)
- RAB3GAP2: Martsolf syndrome 1 (OMIM:212720); Cataract-intellectual disability-hypogonadism syndrome (ORPHA:1387, very frequent)
- ZEB2: Mowat-Wilson syndrome due to a ZEB2 point mutation (ORPHA:261552, very frequent); Mowat-Wilson syndrome due to monosomy 2q22 (ORPHA:261537, very frequent)
- SLC17A5: Salla disease (OMIM:604369)
- SHANK3: schizophrenia 15 (OMIM:613950, 2/4)
- CLN8: Northern epilepsy (ORPHA:1947, very frequent); neuronal ceroid lipofuscinosis 8 northern epilepsy variant (OMIM:610003)
- ATP2B3 (ATPase plasma membrane Ca2+ transporting 3): X-linked non progressive cerebellar ataxia (ORPHA:314978)
- GLUD1: hyperinsulinism-hyperammonemia syndrome (OMIM:606762)
- MAPRE2: skin creases, congenital symmetric circumferential, 2 (OMIM:616734, 4/4); Multiple benign circumferential skin creases on limbs (ORPHA:2505, occasional)
- ZFYVE26 (zinc finger FYVE-type containing 26): hereditary spastic paraplegia 15 (OMIM:270700); Kjellin syndrome (ORPHA:100996, frequent)
- TMEM237: Joubert syndrome with renal defect (ORPHA:220497, very frequent); Joubert syndrome with oculorenal defect (ORPHA:2318, very frequent); Isolated Joubert syndrome (ORPHA:475, very frequent)
- ANAPC1 (anaphase promoting complex subunit 1): Rothmund-Thomson syndrome type 1 (ORPHA:221008, occasional)
- COL25A1: Congenital fibrosis of extraocular muscles (ORPHA:45358, occasional)
- TTC8 (tetratricopeptide repeat domain 8): Bardet-Biedl syndrome 8 (OMIM:615985); Bardet-Biedl syndrome (ORPHA:110, occasional)
- COQ2: coenzyme Q10 deficiency, primary, 1 (OMIM:607426)
- EFL1: Shwachman-Diamond syndrome (ORPHA:811, occasional)
- SMAD4: Myhre syndrome (OMIM:139210); Myhre syndrome (ORPHA:2588, very frequent)
- ZFX: intellectual developmental disorder, X-linked, syndromic 37 (OMIM:301118, 4/4)
- PHKA2: Glycogen storage disease due to liver phosphorylase kinase deficiency (ORPHA:264580, occasional)
- STEEP1: intellectual developmental disorder, X-linked 107 (OMIM:301013, 6/6)
- GABRA5 (gamma-aminobutyric acid type A receptor subunit alpha5): Non-specific early-onset epileptic encephalopathy (ORPHA:442835, frequent)
- ASAH1: Farber disease (ORPHA:333, frequent); Spinal muscular atrophy-progressive myoclonic epilepsy syndrome (ORPHA:2590, very rare); Farber lipogranulomatosis (OMIM:228000)
- TCTN1: Isolated Joubert syndrome (ORPHA:475, very frequent)
- PEPD: Prolidase deficiency (ORPHA:742, occasional)
- UBR7: Li-Campeau syndrome (OMIM:619189, 7/7)
- NR2F1: Optic atrophy-intellectual disability syndrome (ORPHA:401777, frequent); Bosch-Boonstra-Schaaf optic atrophy syndrome (OMIM:615722, 4/4)
- CTSA (cathepsin A): Galactosialidosis (ORPHA:351, very frequent); galactosialidosis (OMIM:256540, 4/4)
- CLTC: intellectual developmental disorder, autosomal dominant 56 (OMIM:617854, 11/11); Non-specific early-onset epileptic encephalopathy (ORPHA:442835, frequent)
- H4C5: Tessadori-Van Haaften neurodevelopmental syndrome 3 (OMIM:619950, 5/5)
- ABCC8: Isolated permanent neonatal diabetes mellitus (ORPHA:99885, frequent); hyperinsulinemic hypoglycemia, familial, 1 (OMIM:256450); hypoglycemia, leucine-induced (OMIM:240800)
- ZNF592: CAMOS syndrome (ORPHA:83472, very frequent)
- SLC7A7: Lysinuric protein intolerance (ORPHA:470, frequent); lysinuric protein intolerance (OMIM:222700, 2/4)
- GJA5: chromosome 1q21.1 deletion syndrome (OMIM:612474)
- KCNJ11: Isolated permanent neonatal diabetes mellitus (ORPHA:99885, frequent); Autosomal recessive hyperinsulinism due to Kir6.2 deficiency (ORPHA:79644, occasional)
- GNAQ (G protein subunit alpha q): Sturge-Weber syndrome (ORPHA:3205, frequent); Familial multiple nevi flammei (ORPHA:624, occasional); Sturge-Weber syndrome (OMIM:185300)
- SMO: Curry-Jones syndrome (ORPHA:1553, frequent)
- RIC1: Catifa syndrome (OMIM:618761, 8/8)
- TAF2: microcephaly-thin corpus callosum-intellectual disability syndrome (OMIM:615599, 6/6); Microcephaly-thin corpus callosum-intellectual disability syndrome (ORPHA:397951, frequent)
- ROR2: Autosomal recessive Robinow syndrome (ORPHA:1507, occasional); autosomal recessive Robinow syndrome (OMIM:268310)
- SOX10: Peripheral demyelinating neuropathy-central dysmyelinating leukodystrophy-Waardenburg syndrome-Hirschsprung disease (ORPHA:163746, very frequent); Waardenburg syndrome type 2E (OMIM:611584); PCWH syndrome (OMIM:609136, 1/1)
- SOX6: Tolchin-Le Caignec syndrome (OMIM:618971, 18/19)
- ASXL3: Bainbridge-Ropers syndrome (OMIM:615485, 16/16); Bainbridge-Ropers syndrome (ORPHA:352577, very frequent)
- FANCG: Fanconi anemia (ORPHA:84, frequent)
- PTCHD1: autism, susceptibility to, X-linked 4 (OMIM:300830)
- KCNT1: autosomal dominant nocturnal frontal lobe epilepsy 5 (OMIM:615005, 6/15)
- SLC6A1: Epilepsy with myoclonic-atonic seizures (ORPHA:1942, frequent); epilepsy with myoclonic atonic seizures (OMIM:616421, 10/10)
- PSMD12: Stankiewicz-Isidor syndrome (OMIM:617516, 4/4)
- STRA6: Matthew-Wood syndrome (ORPHA:2470, very frequent)
- FRYL: Pan-Chung-Bellen syndrome (OMIM:621049, 13/13)
- MT-TL2: Alternating hemiplegia of childhood (ORPHA:2131, frequent)
- CEP41: Joubert syndrome with ocular anomaly (ORPHA:220493, very frequent); Isolated Joubert syndrome (ORPHA:475, very frequent); Joubert syndrome 15 (OMIM:614464)
- FAR1: Fatty acyl-CoA reductase 1 deficiency (ORPHA:438178, frequent)
- SLC46A1: hereditary folate malabsorption (OMIM:229050)
- RNU4ATAC: Lowry-Wood syndrome (ORPHA:1824, frequent); microcephalic osteodysplastic primordial dwarfism type I (OMIM:210710); Microcephalic osteodysplastic primordial dwarfism types I and III (ORPHA:2636, very frequent)
- GRID2: autosomal recessive spinocerebellar ataxia 18 (OMIM:616204, 4/4)
- KCNB1: Non-specific early-onset epileptic encephalopathy (ORPHA:442835, frequent)
- SLC1A3 (solute carrier family 1 member 3): Alternating hemiplegia of childhood (ORPHA:2131, frequent)
- PPFIA3: PPFIA3-related neurodevelopmental disorder (OMIM:621122, 6/6)
- PCCA: Propionic acidemia (ORPHA:35, frequent)
- ADRA2B: Familial adult myoclonic epilepsy (ORPHA:86814, occasional)
- GBA1: Gaucher disease-ophthalmoplegia-cardiovascular calcification syndrome (ORPHA:2072, occasional)
- SUPT16H: 14q11.2 microduplication syndrome (ORPHA:261229, frequent); neurodevelopmental disorder with dysmorphic facies and thin corpus callosum (OMIM:619480, 5/5)
- VWA3B: spinocerebellar ataxia, autosomal recessive 22 (OMIM:616948)
- CDK13: congenital heart defects, dysmorphic facial features, and intellectual developmental disorder (OMIM:617360, 5/5)
- BAZ1B: Williams syndrome (ORPHA:904, very frequent)
- NEU1: Sialidosis type 1 (ORPHA:812, frequent); sialidosis type 2 (OMIM:256550)
- DUOXA2: thyroid dyshormonogenesis 5 (OMIM:274900); Familial thyroid dyshormonogenesis (ORPHA:95716, occasional)
- KMT2B: Dystonia 28 (ORPHA:589618, frequent); intellectual developmental disorder, autosomal dominant 68 (OMIM:619934, 9/9)
- LMNB2 (lamin B2): Acquired partial lipodystrophy (ORPHA:79087, frequent)
- CYFIP2: Non-specific early-onset epileptic encephalopathy (ORPHA:442835, frequent)
- RAD21: Trichorhinophalangeal syndrome type 2 (ORPHA:502, frequent); Cornelia de Lange syndrome (ORPHA:199, very frequent)
- TANC2: intellectual developmental disorder with autistic features and language delay, with or without seizures (OMIM:618906, 19/20)
- AP1S1: MEDNIK syndrome (ORPHA:171851, very frequent); MEDNIK syndrome (OMIM:609313)
- SPINK5: Netherton syndrome (ORPHA:634, occasional)
- CSTB: Progressive myoclonic epilepsy type 1 (ORPHA:308, occasional)
- CEP83: nephronophthisis 18 (OMIM:615862, 2/6)
- SLC6A19: Hartnup disease (OMIM:234500, 1/1); Hartnup disease (ORPHA:2116, occasional)
- TPRKB: Galloway-Mowat syndrome 5 (OMIM:617731, 2/2)
- KDM4B: intellectual developmental disorder, autosomal dominant 65 (OMIM:619320, 9/9)
- POMK: Walker-Warburg syndrome (ORPHA:899, very frequent)
- NF1: 17q11 microdeletion syndrome (ORPHA:97685, occasional); neurofibromatosis-Noonan syndrome (OMIM:601321, 4/22); 17q11.2 microduplication syndrome (ORPHA:139474, frequent); 1 more
- GNB5: Lodder-Merla syndrome, type 1, with impaired intellectual development and cardiac arrhythmia (OMIM:617173, 9/9); language delay and attention deficit-hyperactivity disorder/cognitive impairment with or without cardiac arrhythmia (OMIM:617182, 9/13)
- KLHL7 (kelch like family member 7): PERCHING syndrome (OMIM:617055, 1/3)
- PPT1: neuronal ceroid lipofuscinosis 1 (OMIM:256730)
- NDP: Norrie disease (OMIM:310600); Norrie disease (ORPHA:649, frequent)
- ELMO2: Ramon syndrome (ORPHA:3019, very frequent)
- HNRNPH1: neurodevelopmental disorder with craniofacial dysmorphism and skeletal defects (OMIM:620083, 6/6)
- MYCN: Feingold syndrome type 1 (OMIM:164280); Feingold syndrome type 1 (ORPHA:391641, very rare); Megalencephaly-Polydactyly Syndrome (OMIM:620748, 2/2)
- GMPPA: alacrima, achalasia, and impaired intellectual development syndrome (OMIM:615510, 12/13); Triple A syndrome (ORPHA:869, occasional)
- CHAMP1: neurodevelopmental disorder with hypotonia, impaired language, and dysmorphic features (OMIM:616579, 6/6)
- IDUA: Hurler syndrome (OMIM:607014); Hurler syndrome (ORPHA:93473, very frequent)
- IMPA1: intellectual developmental disorder, autosomal recessive 59 (OMIM:617323, 9/9)
- POU1F1: pituitary hormone deficiency, combined, 1 (OMIM:613038)
- PITRM1: spinocerebellar ataxia, autosomal recessive 30 (OMIM:619405, 3/4)
- AMPD2: pontocerebellar hypoplasia type 9 (OMIM:615809, 8/8)
- RIPK4 (receptor interacting serine/threonine kinase 4): Bartsocas-Papas syndrome (ORPHA:1234, frequent)
- OPA3: 3-methylglutaconic aciduria type 3 (ORPHA:67047, frequent)
- AIFM1: X-linked Charcot-Marie-Tooth disease type 4 (ORPHA:101078, frequent); Leukoencephalopathy-spondyloepimetaphyseal dysplasia syndrome (ORPHA:83629, frequent); spondyloepimetaphyseal dysplasia, Bieganski type (OMIM:300232, 5/5); 1 more
- DMPK: myotonic dystrophy type 1 (OMIM:160900)
- MKRN3-AS1: Prader-Willi syndrome (OMIM:176270, 12/12)
- PCDHGC4: neurodevelopmental disorder with poor growth and skeletal anomalies (OMIM:619880, 18/19)
- MMP23B: 1p36 deletion syndrome (ORPHA:1606, very frequent)
- CASP2 (caspase 2): intellectual developmental disorder, autosomal recessive 80, with variant lissencephaly (OMIM:620653, 6/6)
- COMT: 22q11.2 deletion syndrome (ORPHA:567, occasional)
- ATP6V1A: Non-specific early-onset epileptic encephalopathy (ORPHA:442835, frequent); developmental and epileptic encephalopathy 93 (OMIM:618012, 4/4)
- DLX5: split hand-foot malformation 1 (OMIM:183600, 33%)
- FLG: Recessive X-linked ichthyosis (ORPHA:461, very rare)
- MED27: neurodevelopmental disorder with spasticity, cataracts, and cerebellar hypoplasia (OMIM:619286, 14/14)
- SMARCB1: intellectual disability, autosomal dominant 15 (OMIM:614608)
- GMNN: Meier-Gorlin syndrome 6 (OMIM:616835); Ear-patella-short stature syndrome (ORPHA:2554, occasional)
- FANCD2 (FA complementation group D2): Fanconi anemia (ORPHA:84, frequent); Fanconi anemia complementation group D2 (OMIM:227646, 9/29)
- FRG1 (FSHD region gene 1): facioscapulohumeral muscular dystrophy 1 (OMIM:158900)
- GJB3 (gap junction protein beta 3): Erythrokeratodermia variabilis (ORPHA:317, occasional)
- FILIP1: neuromuscular disorder, congenital, with dysmorphic facies (OMIM:620775, 5/5)
- VPS41 (VPS41 subunit of HOPS complex): spinocerebellar ataxia, autosomal recessive 29 (OMIM:619389, 8/9)
- RAB3GAP1: Warburg micro syndrome 1 (OMIM:600118); Cataract-intellectual disability-hypogonadism syndrome (ORPHA:1387, very frequent)
- CDC6: Ear-patella-short stature syndrome (ORPHA:2554, occasional)
- INPP4A: neurodevelopmental disorder with growth impairment, quadriparesis, and poor or absent speech (OMIM:621354, 1/1)
- H19: Silver-Russell syndrome due to an imprinting defect of 11p15 (ORPHA:231140, occasional)
- BUB3: Mosaic variegated aneuploidy syndrome (ORPHA:1052, frequent)
- SAMD12: epilepsy, familial adult myoclonic, 1 (OMIM:601068, occasional); Familial adult myoclonic epilepsy (ORPHA:86814, occasional)
- NUP54 (nucleoporin 54): dystonia 37, early-onset, with striatal lesions (OMIM:620427, 1/3)
- ATP2A2: Darier disease (ORPHA:218, occasional)
- TECPR2: Hereditary sensory and autonomic neuropathy due to TECPR2 mutation (ORPHA:320385, frequent); hereditary spastic paraplegia 49 (OMIM:615031, 5/5)
- SLX4: Fanconi anemia (ORPHA:84, frequent)
- GABRA3: epilepsy, X-linked 2, with or without impaired intellectual development and dysmorphic features (OMIM:301091, 16/25)
- PNPLA6: Laurence-Moon syndrome (ORPHA:2377, very frequent); Trichomegaly-retina pigmentary degeneration-dwarfism syndrome (ORPHA:3363, frequent); Oliver-McFarlane syndrome (OMIM:275400, 1/7); 1 more
- TMEM147: neurodevelopmental disorder with facial dysmorphism, absent language, and pseudo-pelger-huet anomaly (OMIM:620075, 21/21)
- AFF2: FRAXE intellectual disability (OMIM:309548, 9/9); FRAXE intellectual disability (ORPHA:100973, frequent)
- CD96: C syndrome (ORPHA:1308, very frequent)
- RAB23: Carpenter syndrome (ORPHA:65759, very frequent); RAB23-related Carpenter syndrome (OMIM:201000)
- CHSY1: Temtamy preaxial brachydactyly syndrome (ORPHA:363417, frequent)
- DONSON: Meier-Gorlin syndrome 10 (OMIM:621528, 1/4)
- TOGARAM1: Isolated Joubert syndrome (ORPHA:475, very frequent)
- SPAST: Autosomal dominant spastic paraplegia type 4 (ORPHA:100985, very rare); hereditary spastic paraplegia 4 (OMIM:182601)
- FRA10AC1: neurodevelopmental disorder with growth retardation, dysmorphic facies, and corpus callosum abnormalities (OMIM:620113, 5/5)
- CYP2U1: Autosomal recessive spastic paraplegia type 56 (ORPHA:320411, occasional); hereditary spastic paraplegia 56 (OMIM:615030, 1/7)
- EIF2AK2: dystonia 33 (OMIM:619687, 1/12)
- NARS1: neurodevelopmental disorder with microcephaly, impaired language, and gait abnormalities (OMIM:619091, 24/24); neurodevelopmental disorder with microcephaly, impaired language, epilepsy, and gait abnormalities (OMIM:619092, 8/8)
- MEGF8: Carpenter syndrome (ORPHA:65759, very frequent)
- DOCK6 (dedicator of cytokinesis 6): Adams-Oliver syndrome (ORPHA:974, occasional)
- WLS: Zaki syndrome (OMIM:619648, 8/10)
- IARS1: Growth delay-intellectual disability-hepatopathy syndrome (ORPHA:541423, very frequent); growth retardation, intellectual developmental disorder, hypotonia, and hepatopathy (OMIM:617093, 3/3)
- KY: Kyphoscoliosis-lateral tongue atrophy-hereditary spastic paraplegia syndrome (ORPHA:496689, occasional)
- POMGNT2: muscular dystrophy-dystroglycanopathy type C8 (OMIM:618135, 2/3); Walker-Warburg syndrome (ORPHA:899, very frequent)
- DEPDC5: Non-specific early-onset epileptic encephalopathy (ORPHA:442835, frequent); epilepsy, familial focal, with variable foci 1 (OMIM:604364, occasional); Familial focal epilepsy with variable foci (ORPHA:98820, occasional)
- MANBA: Beta-mannosidosis (ORPHA:118, very frequent); beta-mannosidosis (OMIM:248510, 1/1)
- USP27X (ubiquitin specific peptidase 27 X-linked): intellectual developmental disorder, X-linked 105 (OMIM:300984)
- PIGY: Hyperphosphatasia-intellectual disability syndrome (ORPHA:247262, frequent)
- TUBB3: Congenital fibrosis of extraocular muscles (ORPHA:45358, occasional); complex cortical dysplasia with other brain malformations 1 (OMIM:614039, 9/9); Cortical dysgenesis with pontocerebellar hypoplasia due to TUBB3 mutation (ORPHA:300570, frequent)
- EMC1: cerebellar atrophy, visual impairment, and psychomotor retardation; (OMIM:616875)
- WSB2: Luo-Agrawal neurodevelopmental syndrome (OMIM:621552, 1/1)
- PYCR1: autosomal recessive cutis laxa type 2B (OMIM:612940, 3/6); PYCR1-related de Barsy syndrome (OMIM:614438, 22/23)
- UBE2T: Fanconi anemia (ORPHA:84, frequent)
- CAMK2B: intellectual developmental disorder, autosomal dominant 54 (OMIM:617799)
- KICS2: autosomal recessive intellectual developmental disorder 83 (OMIM:621100, 4/4)
- CHD5: parenti-mignot neurodevelopmental syndrome (OMIM:619873, 9/14)
- UFC1: neurodevelopmental disorder with spasticity and poor growth (OMIM:618076)
- FKBP6 (FKBP prolyl isomerase family member 6 (inactive)): Williams syndrome (ORPHA:904, very frequent)
- IFT140 (intraflagellar transport 140): Leber congenital amaurosis (ORPHA:65, occasional); Cranioectodermal dysplasia 5 (OMIM:621180, 1/2)
- TCP1: intellectual developmental disorder with polymicrogyria and seizures (OMIM:621021, 3/5)
- TXNRD2: Familial glucocorticoid deficiency (ORPHA:361, very rare)
- VPS35L: Ritscher-Schinzel syndrome 3 (OMIM:619135, 1/1); 3C syndrome (ORPHA:7, very frequent)
- CSPP1: Joubert syndrome 21 (OMIM:615636); Isolated Joubert syndrome (ORPHA:475, very frequent)
- CHKB: megaconial type congenital muscular dystrophy (OMIM:602541, 15/15)
- HAAO: vertebral, cardiac, renal, and limb defects syndrome 1 (OMIM:617660, 1/2)
- PPP2R5D: Houge-Janssens syndrome 1 (OMIM:616355, 15/15)
- PIGO: hyperphosphatasia with impaired intellectual development syndrome 2 (OMIM:614749, 3/3); Hyperphosphatasia-intellectual disability syndrome (ORPHA:247262, frequent)
- STAG2: Semilobar holoprosencephaly (ORPHA:220386, frequent); Alobar holoprosencephaly (ORPHA:93925, frequent); Holoprosencephaly 13, X-linked (OMIM:301043)
- ZIC4: Isolated Dandy-Walker malformation (ORPHA:217, occasional)
- ANO10: autosomal recessive spinocerebellar ataxia 10 (OMIM:613728, 2/8)
- GRIN2B: developmental and epileptic encephalopathy, 27 (OMIM:616139); intellectual developmental disorder, autosomal dominant 6, with or without seizures (OMIM:613970, 7/7)
- ASH1L: intellectual developmental disorder, autosomal dominant 52 (OMIM:617796, 7/7)
- CDC42BPB: Chilton-Okur-Chung neurodevelopmental syndrome (OMIM:619841, 7/11)
- GRIN2D (glutamate ionotropic receptor NMDA type subunit 2D): Non-specific early-onset epileptic encephalopathy (ORPHA:442835, frequent)
- TSEN15: pontocerebellar hypoplasia, type 2F (OMIM:617026, 4/4)
- SETBP1: intellectual developmental disorder, autosomal dominant 29 (OMIM:616078, 23/30); Schinzel-Giedion midface retraction syndrome (OMIM:269150)
- LAMA2: Laminin subunit alpha 2-related congenital muscular dystrophy (ORPHA:258, frequent); congenital merosin-deficient muscular dystrophy 1A (OMIM:607855, occasional)
- SEPHS1 (selenophosphate synthetase 1): Ververi-Brady syndrome 2 (OMIM:621325, 3/4)
- ADH5: AMED syndrome, digenic (OMIM:619151, 6/6)
- BPTF: neurodevelopmental disorder with dysmorphic facies and distal limb anomalies (OMIM:617755)
- NPC2: Niemann-Pick disease, type C2 (OMIM:607625)
- MCPH1: microcephaly 1, primary, autosomal recessive (OMIM:251200, 7/7)
- CELF2: Non-specific early-onset epileptic encephalopathy (ORPHA:442835, frequent); developmental and epileptic encephalopathy 97 (OMIM:619561, 5/5)
- SERAC1: 3-methylglutaconic aciduria with deafness, encephalopathy, and Leigh-like syndrome (OMIM:614739, 14/14); MEGDEL syndrome (ORPHA:352328, very frequent)
- TCOF1: Treacher Collins syndrome 1 (OMIM:154500, 1/53)
- CYB5R3: methemoglobinemia due to deficiency of methemoglobin reductase (OMIM:250800)
- MAGEL2: Prader-Willi syndrome (OMIM:176270, 12/12); Schaaf-Yang syndrome (ORPHA:398069, very frequent); Schaaf-Yang syndrome (OMIM:615547, 4/4)
- NAGLU: mucopolysaccharidosis type 3B (OMIM:252920, 16/16)
- PPP1R15B: Primary microcephaly-mild intellectual disability-young-onset diabetes syndrome (ORPHA:391408, very frequent); microcephaly, short stature, and impaired glucose metabolism 2 (OMIM:616817)
- PIGP: Early infantile developmental and epileptic encephalopathy (ORPHA:1934, very frequent)
- RIT1: Noonan syndrome (ORPHA:648, occasional); Noonan syndrome 8 (OMIM:615355, 4/18)
- GRIA4: neurodevelopmental disorder with or without seizures and gait abnormalities (OMIM:617864, 5/5)
